Organism: Homo sapiens
Source: Human Phenotype Ontology gene annotations

Genes with this phenotype in their diseases (18):
- ERCC4 (ERCC excision repair 4, endonuclease catalytic subunit): Cockayne syndrome type 1 (ORPHA:90321, frequent)
- PLP1 (proteolipid protein 1): Null syndrome (ORPHA:280234, very frequent)
- ERCC8 (ERCC excision repair 8, CSA ubiquitin ligase complex subunit): Cockayne syndrome type 3 (ORPHA:90324, frequent); Cockayne syndrome type 1 (ORPHA:90321, frequent)
- CEP126 (centrosomal protein 126): Monomelic amyotrophy (ORPHA:65684, frequent)
- KCNJ18 (potassium inwardly rectifying channel subfamily J member 18): Thyrotoxic periodic paralysis (ORPHA:79102)
- NTRK1 (neurotrophic receptor tyrosine kinase 1): Hereditary sensory and autonomic neuropathy type 4 (ORPHA:642, very frequent)
- SNAP29 (synaptosome associated protein 29): CEDNIK syndrome (ORPHA:66631, frequent)
- CPLANE1 (ciliogenesis and planar polarity effector complex subunit 1): Monomelic amyotrophy (ORPHA:65684, frequent)
- SPG21 (SPG21 abhydrolase domain containing, maspardin): Autosomal recessive spastic paraplegia type 21 (ORPHA:101001, frequent)
- PLA2G6 (phospholipase A2 group VI): PLA2G6-related neurodegeneration, infantile-onset (ORPHA:35069, frequent)
- CTDP1 (CTD phosphatase 1): Congenital cataracts-facial dysmorphism-neuropathy syndrome (ORPHA:48431, very frequent)
- FXN (frataxin): Friedreich ataxia 2 (OMIM:601992)
- GABRA3 (gamma-aminobutyric acid type A receptor subunit alpha3): Thyrotoxic periodic paralysis (ORPHA:79102)
- TFG (trafficking from ER to golgi regulator): Autosomal recessive spastic paraplegia type 57 (ORPHA:431329, obligate)
- ERCC6 (ERCC excision repair 6, chromatin remodeling factor): Cockayne syndrome type 3 (ORPHA:90324, frequent); Cockayne syndrome type 1 (ORPHA:90321, frequent)
- SUMF1 (sulfatase modifying factor 1): Multiple sulfatase deficiency (ORPHA:585, very frequent)
- CACNA1S (calcium voltage-gated channel subunit alpha1 S): Thyrotoxic periodic paralysis (ORPHA:79102)
- DHH (desert hedgehog signaling molecule): 46,XY gonadal dysgenesis-motor and sensory neuropathy syndrome (ORPHA:168563, very frequent)

Further genes annotated to more specific terms (137):
NFASC, ARHGEF10, BAG3, MED25, LITAF, PRX, UQCRC1, SLC12A6, FBXO38, CHCHD10, GARS1, MORC2, IGHMBP2, DNM2, AIFM1, MTRFR, UNC13A, SPTAN1, RFC1, PNPT1, SYT2, MTMR2, BSCL2, HSPB1, CADM3,
SCN9A, SORD, TRIM2, HYCC1, ERCC3, PTRH2, SH3TC2, VCP, LTBP3, SOX10, RAB7A, TRPV4, KIF1B, PNKP, PLEKHG5, HPDL, KARS1, FLVCR1, LAMA2, FIG4, LRSAM1, MATR3, ATL1, DHX16, DNAJB6,
DEGS1, KIF1A, MPZ, NGLY1, EGR2, GALC, HK1, RETREG1, IDUA, WNK1, TYMP, NALCN, SETX, PDK3, NOTCH2NLC, MPV17, SPTLC2, PEX6, YARS1, GJB1, NEU1, ARSA, AARS1, PMP22, CCT5,
GJC2, MYH14, SACS, PRPS1, EMILIN1, UBA1, CYP27A1, NEFL, JPH1, DNAJC3, KLC4, SAMD9L, SCP2, MFF, ATXN1, ATXN10, SLC25A15, ATP7B, PSAP, POLG, ARHGAP19, HSPB8, YME1L1, LYST, TPI1,
ITPR3, GFM2, FBLN5, TBCK, CNTNAP1, ATL3, GDAP1, HSD17B4, DARS2, ALS2, PGAM2, DCAF8, VAMP1, FBN1, SIGMAR1, NDRG1, SBF2, RRM2B, SUCLA2, RNF170, SPTLC1, FDXR, MFN2, DST, SBF1,
TBC1D20, TDP1, VPS13A, RAI1, COX18, FGD4, LIG3, PMP2, ATP11A, LMNA, REEP1, ABHD12

Phenotype: Abnormality of peripheral nerve conduction
An abnormality of the conduction of electrical impulses by peripheral (motor or sensory) nerves. This finding is elicited by a nerve conduction study (NCS).
Identifier: HP:0003134
Synonyms: Sensory and motor nerve conduction abnormalities
Parent terms: is a Abnormality of peripheral nervous system electrophysiology
Child terms with annotated genes: Abnormal peripheral action potential amplitude (45); Abnormal nerve conduction velocity (121)
